NLN
Homo sapiens, miEAA, miRTarBase mature

microRNAs (55):
- hsa-miR-26a-1-3p
- hsa-miR-374a-5p
- hsa-miR-548s
- hsa-miR-4768-5p
- hsa-miR-6879-3p
- hsa-miR-374b-5p
- hsa-miR-7110-3p
- hsa-miR-6873-3p
- hsa-miR-26a-2-3p
- hsa-miR-4435
- hsa-miR-27a-3p
- hsa-miR-593-3p
- hsa-miR-215-3p
- hsa-miR-6507-3p
- hsa-miR-1182
- hsa-miR-588
- hsa-miR-6833-3p
- hsa-miR-193a-5p
- hsa-miR-5189-3p
- hsa-miR-378a-5p
- hsa-miR-627-3p
- hsa-miR-128-3p
- hsa-miR-1200
- hsa-miR-208b-3p
- hsa-miR-548a-3p
- hsa-miR-548f-3p
- hsa-miR-3926
- hsa-miR-144-3p
- hsa-miR-4701-5p
- hsa-miR-216a-3p
- hsa-miR-27b-3p
- hsa-miR-548av-3p
- hsa-miR-548az-3p
- hsa-miR-370-5p
- hsa-miR-3187-3p
- hsa-miR-548e-3p
- hsa-miR-3681-3p
- hsa-miR-16-1-3p
- hsa-miR-2116-3p
- hsa-miR-6845-3p
- hsa-miR-3658
- hsa-miR-641
- hsa-miR-7856-5p
- hsa-miR-5582-3p
- hsa-miR-548ar-3p
- hsa-miR-208a-3p
- hsa-miR-6817-3p
- hsa-miR-3617-5p
- hsa-miR-3074-5p
- hsa-miR-7152-5p
- hsa-miR-4713-5p
- hsa-miR-499a-5p
- hsa-miR-6773-3p
- hsa-miR-4524b-3p
- hsa-miR-500b-3p
